# Kinome_2079

Organism: Homo sapiens
Source: DSigDB
Evidence: kinase inhibitor profiling, Roche panel

Targets (9):
- FER (FER tyrosine kinase): Ki 3.16228 nM
- FRK (fyn related Src family tyrosine kinase): Ki 10.0 nM
- LRRK2 (leucine rich repeat kinase 2): Ki 12.5893 nM
- LTK (leukocyte receptor tyrosine kinase): Ki 10.0 nM
- PAK4 (p21 (RAC1) activated kinase 4): Ki 10.0 nM
- PBK (PDZ binding kinase): Ki 10.0 nM
- PIM3 (Pim-3 proto-oncogene, serine/threonine kinase): Ki 10.0 nM
- ROS1 (ROS proto-oncogene 1, receptor tyrosine kinase): Ki 6.30957 nM
- SLK (STE20 like kinase): Ki 5.01187 nM
